Organism: Arabidopsis thaliana
Source: Gene Ontology annotations
Aspect: molecular function
Evidence codes: EXP inferred from experiment; IBA biological aspect of ancestor; IDA direct assay; IEA electronic annotation; IMP mutant phenotype; NAS non-traceable author statement; TAS traceable author statement

Genes annotated directly (7):
- GAPA (glyceraldehyde 3-phosphate dehydrogenase A subunit): enables, IDA PMID:16258009; IBA
- GAPA-2 (glyceraldehyde 3-phosphate dehydrogenase A subunit 2): enables, IBA
- GAPB: enables, NAS PMID:16258009; IBA
- GAPC1: enables, EXP PMID:18298409; TAS PMID:3055302; IEA; IBA
- GAPC2: enables, IDA PMID:18298409; IEA; IBA
- GAPCP-1: enables, IMP PMID:19675149; IEA; IBA
- GAPCP-2: enables, IMP PMID:19675149; IEA; IBA

GO term: glyceraldehyde-3-phosphate dehydrogenase (NAD+) (phosphorylating) activity
Catalysis of the reaction: D-glyceraldehyde 3-phosphate + phosphate + NAD+ = 3-phospho-D-glyceroyl phosphate + NADH + H+.
Identifier: GO:0004365
Parent terms: is a glyceraldehyde-3-phosphate dehydrogenase (phosphorylating, [NAD(P)+] ) activity
